Disease: NEURODEVELOPMENTAL DISORDER WITH HYPOTONIA, NEONATAL RESPIRATORY INSUFFICIENCY, AND THERMODYSREGULATION
Species: Homo sapiens
Database: Rat Genome Database disease ontology annotations
Description: This disease is a severe autosomal recessive disorder characterized by neonatal respiratory distress, poor feeding, and impaired global development. Affected individuals are unable to walk or speak and have poor or absent eye contact.
Identifier: DOID:9001503
Synonyms: NEDHRIT
Parent terms: is a neonatal respiratory failure; is a Neurodevelopmental Disorders; is a Muscle Hypotonia
Evidence codes: IAGP association of genotype and phenotype

Genes annotated directly (1):
- RALGAPA1 (Ral GTPase activating protein catalytic subunit alpha 1): IAGP from ClinVar; IAGP from OMIM; IAGP from ClinVar PMID:25741868
